glutamyl-tRNA(Gln) amidotransferase complex
Sus scrofa, Gene Ontology annotations

A protein complex that possesses glutamyl-tRNA(Gln) amidotransferase activity, and therefore creates Gln-tRNA by amidating Glu-tRNA; usually composed of 3 subunits: A, B, and C. Note that the C subunit may not be required in all organisms.

Identifier: GO:0030956
Parent terms: is a intracellular protein-containing complex; is a catalytic complex
Aspect: cellular component
Evidence codes: IBA biological aspect of ancestor; IEA electronic annotation

Genes annotated directly (3):
- GATB (glutamyl-tRNA amidotransferase subunit B): part of, IBA; IEA
- QRSL1 (glutaminyl-tRNA amidotransferase subunit QRSL1): part of, IEA; IBA
- GATC (glutamyl-tRNA amidotransferase subunit C): part of, IBA; IEA
